Organism: Homo sapiens
Source: ChEA3 tissue library, other lower GI
Content: genes co-expressed with the factor in samples of this tissue

Co-expressed genes (300):
ZDHHC20P3, RP11-707E21.1, NOL8P1, AC005008.3, LARP7P4, RP11-417B4.3, COX20P2, SCGB1D5P, OR11H6, AP000362.1, DPH3P2, EEF1A1P37, RP11-573M3.4, RP11-74D3.2, TRIM60P19, CCNT2P1, OR7E129P, TRAV20, RP11-959F10.6, AMD1P2, DCLRE1CP1, RP11-360D2.1, AC010153.3, TPT1P3, SRD5A3P1,
MTCO2P8, RPL7L1P8, CTB-31C7.3, TRGJ1, TRGJ2, SYT14P1, ZNF705G, OR2AI1P, RP11-809H16.3, ZDHHC20P1, SNRPEP5, CH17-262O2.2, ZNF519P1, MTATP6P16, OR4D9, TMBIM7P, AC144838.3, RP11-451F20.1, RP11-438N5.4, OR6C76, MS4A6E, SUMO1P2, TKTL2, NAP1L4P2, RP11-35D5.4,
RP11-79C6.1, RP11-243J16.8, HSPE1P18, NDUFAF4P2, PPP2R2DP1, PIGFP1, OR5B21, FABP9, AL356806.3, RP11-109G23.1, AC078899.4, OR52L1, CTD-2542C24.9, SUB1P4, RPL7P22, TCEAL4P1, HPRT1P1, RP11-642E20.2, MTCO1P4, NIFKP6, CTC-479C5.11, RP11-122G18.9, CBX3P1, AC125634.1, HMGB3P15,
RP11-795A2.3, RP11-234B24.5, HCFC2P1, RP4-641G12.3, CTC-575C13.3, HMGB3P17, VN1R20P, RP11-247I13.6, GABRG1, ZNF840P, P2RY12, MTCO2P17, TAF13P2, EIF4A2P1, GS1-257G1.1, NPM1P4, AC006116.22, SLFN14, RP11-681L4.1, SLC25A51P2, NPM1P13, RP11-88H1.1, AC006445.7, COX8C, RP11-360O19.1,
RP11-528A10.2, RP11-142C4.4, VN1R51P, CDC27P2, MTCO1P21, CDC14C, RP11-46I8.1, IFNA1, RP11-895M11.2, MTCO2P9, MS4A3, CTD-2619J13.1, HDGFL1, TPST2P1, OR51B6, SLC5A8, TPT1P1, OR2M7, AC026369.1, AC079753.5, NMNAT1P3, DPPA3P2, BNIP3P38, ISCA1P1, AC133551.1,
RPS3AP3, RP11-568K15.2, LINC02694, AGPS-DT, ANKRD26P4, RP11-60E8.3, KB-1042C11.1, TP53TG3F, DUXAP1, RP5-874C20.7, RP11-88L20.1, NUCKS1, RPS20P2, SLCO1B7, RP11-1109M24.7, SPTSSB, RP11-28B23.1, ETF1P1, RP11-667M19.1, PRELID3BP6, C1GALT1P3, CTC-559E9.9, YPEL5P1, AK3P2, VN1R93P,
MTCO1P31, RP11-401G5.1, MTCO1P48, MCIDAS, OR8R1P, MAGEA9B, RP11-38O23.3, RP11-544M22.3, TRBV3-1, RP13-26D14.2, MTCO2P21, RP5-874C20.6, MTCO3P17, DEFB132, RFESDP1, BMS1P13, RP11-609L3.2, SFR1P1, RP11-1084J3.1, ZNF299P, UBE2Q2P10, RPL21P110, MTND5P9, ZNF728, BET1P1,
OR52Q1P, RP11-316J7.4, RP11-509P12.1, RP11-478C6.5, MTND3P23, GZMOP, ECEL1P2, MTND4P9, RP11-89C3.2, KERA, GPR149, MTND1P5, BNIP3P15, RPL39P38, PTP4A1P1, RP11-1281K21.3, NPM1P49, INSM2, MTCO1P8, OR9N1P, AC009541.1, RP11-638I8.1, IMMP1LP3, RP3-343K2.4, DEK,
CXADRP2, CTC-273B12.7, RP11-731C17.1, AC005357.1, ART2P, BNIP3P30, DAZL, NDUFB4P10, NAP1L2, ZNF209P, KATNBL1P6, RPL9P15, TXNDC8, POLR2KP1, CTC-260E6.9, RP11-420K14.3, RP3-408N23.4, AC073415.2, RP11-435F13.2, RP1-39G22.4, RP11-529A4.7, ZNF729, RP11-963H4.2, RP11-123N4.4, DNAJB5P1,
ERVFRD-3, MTND3P10, MT-ATP8, DBX2, HNRNPA1P4, YWHAEP3, EDDM3B, TRAV10, BX255923.2, NIFKP9, CYP51A1P1, NDUFAF4P3, AL109927.1, TRBJ1-4, AF224669.3, RP11-49E18.1, RP11-608O8.2, AC105402.3, MTCO2P33, RP11-346M5.1, CTD-2117L12.3, CDC42P3, SCML2P2, TIMM9P2, CYCSP35,
RP11-368P15.1, MTATP6P17, PTGES3, RP11-445P19.2, RP4-733B9.1, PRKXP1, CALM2, SETP8, TMSB4XP1, RP11-1259L22.2, OOSP1P2, OR9A1P, MTATP6P15, NME8, RP11-167N4.4, RP3-405J10.5, RP11-54O7.10, DBF4P1, DTHD1, ZNF367, THAP12P5, SLC22A24, BNIP3P36, PPP1CB, MTATP6P18,
RP11-575C1.1, RP11-504P24.5, SERTM1, CMAHP, RP11-142C4.5, HNRNPA1P8, ZNF878, AGTR2, AZIN1, TPM4P1, TDRD15, RP3-425C14.6, RP11-252P18.1, RP11-616M17.1, AC006994.3, RP11-652G5.2, RPS3AP53, TRAV35, RSL24D1P8, RP11-537E18.1, NEPNP, IRF5P1, GRIA2, AKR1B10P2, CTC-412M14.5

Transcription factor: ASCL4 (achaete-scute family bHLH transcription factor 4)
